Organism: Rattus norvegicus
Source: miEAA, GO Annotations indirect mature

microRNAs (2):
rno-miR-34a-3p rno-miR-34a-5p

microRNA set: regulation of cardioblast proliferation (GO:0003264)
